Set: NRBF2
Species: Homo sapiens
Database: Enrichr library BioPlex 2017
Set type: proteins that physically interact with the named protein or belong to its complex
Resource: http://bioplex.hms.harvard.edu/

Genes (10):
- BECN1 (beclin 1)
- PIK3R4 (phosphoinositide-3-kinase regulatory subunit 4)
- PIK3C3 (phosphatidylinositol 3-kinase catalytic subunit type 3)
- MTCL3 (MTCL family member 3)
- TGFBRAP1 (transforming growth factor beta receptor associated protein 1)
- ATG14 (autophagy related 14)
- GALT (galactose-1-phosphate uridylyltransferase)
- SCOC (short coiled-coil protein)
- CCDC183 (coiled-coil domain containing 183)
- PMF1 (polyamine modulated factor 1)
